# Epidermal Cell Skin CL:0000362

Organism: Mus musculus
Source: Enrichr library Tabula Muris
Set type: marker genes of a cell type
Resource: https://tabula-muris.ds.czbiohub.org/

Genes (74):
Abca12, Acer1, Acsbg1, Acsl1, Ak2, Aldh3b2, Ankrd22, Anxa1, B2m, Bbox1, Casp14, Cd55, Chit1, Chl1, Clca2, Cnn2, Elovl4, Elovl7, Ephx3, Fabp5, Fgfbp1, Ggct, Gltp, Grhl3, Gsta2,
Hbegf, Herpud1, Hmgn1, Hpgds, Ikzf2, Il1rn, Il34, Ipmk, Itm2b, Klf5, Klk11, Krt1, Krt10, Krt77, Krtdap, Lgals7, Lipm, Lrp4, Ly6d, Ly6g6c, Mall, Metrnl, Mt4, Nhp2, Nme1,
Npl, Ovol1, Paqr5, Pkib, Pla2g4f, Plbd1, Ptgs1, Rab25, Rarres1, S100a11, Serpinb2, Sfn, Slco3a1, Spink5, Sult2b1, Tacstd2, Me1, Tfap2c, Tmem45a, Tmprss4, Tnfaip3, Tnfrsf19, Trim16, Wnt3
